Organism: Caenorhabditis elegans
Source: WormEnrichr library GO Cellular Component AutoRIF
Set type: genes linked to the term through PubMed papers that mention both

Genes (86):
- myo-1 (Myosin-1)
- myo-2 (Myosin-2)
- unc-95 (LIM domain-containing protein unc-95)
- mel-11 (cGMP-dependent protein kinase interacting domain-containing protein)
- unc-78 (Actin-interacting protein 1)
- unc-82 (Protein kinase domain-containing protein)
- fln-1 (Calponin-homology (CH) domain-containing protein;FiLamiN (actin binding protein) homolog)
- rga-3 (Rho-GAP domain-containing protein)
- egl-13 (HMG box domain-containing protein;Transcription factor egl-13)
- mup-2 (Troponin T)
- saps-1 (Serine/threonine-protein phosphatase 6 regulatory subunit)
- lin-5 (Spindle apparatus protein lin-5)
- egl-44 (TEA domain-containing protein;Transcription enhancer factor-like protein egl-44)
- igdb-2 (Ig-like and fibronectin type-III domain-containing protein 2)
- lim-9 (LIM domain protein;LIM zinc-binding domain-containing protein;Protein espinas)
- unc-27 (Troponin I 2)
- myo-3 (Myosin-3)
- unc-15 (Paramyosin)
- ani-1 (Anillin-like protein 1)
- unc-60 (Actin-depolymerizing factor 2)
- unc-70 (Spectrin beta chain)
- ppk-1 (PIPK domain-containing protein)
- unc-96 (CRE-UNC-96 protein)
- hal-3 (uncharacterized protein)
- pph-6 (Serine/threonine-protein phosphatase 6 catalytic subunit)
- unc-112 (Protein unc-112)
- scpl-1 (CTD small phosphatase-like protein 1)
- fem-2 (Protein phosphatase fem-2)
- tni-1 (Troponin I 1)
- cpna-1 (Copine family protein 1)
- atn-1 (Alpha-actinin, sarcomeric)
- let-502 (Rho-associated protein kinase let-502)
- ani-2 (Anillin-like protein 2)
- fhod-1 (FH1/FH2 domain-containing protein 3;FH1/FH2 domain-containing protein 3-like;Formin HOmology Domain)
- pat-6 (Paralyzed arrest at two-fold protein 6)
- pig-1 (Maternal embryonic leucine zipper kinase)
- pak-1 (Serine/threonine-protein kinase pak-1)
- ham-1 (Stork-head box protein ham-1)
- nmy-1 (Myosin-11)
- lev-11 (Levamisole resistant protein 11;Tropomyosin;Tropomyosin isoforms a/b/d/f;Tropomyosin isoforms c/e)
- spe-11 (Spermatocyte protein spe-11)
- B0280.11 (Putative tyrosine-protein phosphatase B0280.11)
- pfn-1 (Profilin-1)
- lfe-2 (Inositol-trisphosphate 3-kinase homolog)
- itr-1 (Inositol 1,4,5-trisphosphate receptor itr-1)
- mrck-1 (Serine/threonine-protein kinase mrck-1;non-specific serine/threonine protein kinase)
- let-23 (Receptor tyrosine-protein kinase let-23;receptor protein-tyrosine kinase)
- crt-1 (Calreticulin)
- gpr-1 (G-protein regulator 1)
- noca-1 (Non-centrosomal microtubule array protein 1)
- par-1 (Serine/threonine-protein kinase par-1)
- sid-1 (Systemic RNA interference defective protein 1)
- spc-1 (Spectrin alpha chain)
- rhgf-1 (Guanine nucleotide exchange factor)
- mlc-5 (Myosin-2 essential light chain)
- unc-87 (Protein unc-87)
- unc-84 (Nuclear migration and anchoring protein unc-84)
- unc-45 (UNC-45/Cro1/She4 central domain-containing protein)
- ttn-1 (Ig-like domain-containing protein;Titin;Titin homolog)
- unc-97 (LIM domain-containing protein unc-97)
- ced-3 (Cell death protein 3 subunit p17)
- unc-98 (Zinc finger protein unc-98)
- lim-8 (PDZ domain-containing protein)
- pkc-3 (Protein kinase C-like 3)
- cyk-4 (Rac GTPase-activating protein 1)
- nmy-2 (Myosin-11)
- dbn-1 (DreBriN 1/DreBriN-like (where Drebrin is from Developmentally REgulated BRaIN protein) family homolog)
- inx-12 (Innexin-12)
- sma-1 (Spectrin beta chain)
- max-2 (Serine/threonine-protein kinase max-2;non-specific serine/threonine protein kinase)
- par-6 (Partitioning defective protein 6)
- unc-22 (Twitchin;non-specific serine/threonine protein kinase)
- egl-46 (Transcription factor egl-46)
- pat-10 (EF-hand domain-containing protein)
- unc-94 (Tropomodulin)
- mlc-4 (Myosin regulatory light chain)
- par-3 (PDZ domain-containing protein;Partitioning defective protein 3)
- rga-4 (Rho-GAP domain-containing protein)
- sax-7 (Fibronectin type-III domain-containing protein;Neuroglian)
- cyk-1 (WAPL domain-containing protein)
- ani-3 (Anillin-like protein 3)
- unc-54 (Myosin-4)
- rho-1 (Ras-like GTP-binding protein rhoA)
- unc-6 (Netrin unc-6)
- unc-52 (Basement membrane proteoglycan;Basement membrane-specific heparan sulfate proteoglycan core protein;Ig-like domain-containing protein)
- F26E4.7 (FAS1 domain-containing protein)

Gene list: myosin filament (GO:0032982)
